# food allergy

Organism: Mus musculus
Source: Rat Genome Database disease ontology annotations
Evidence codes: IEP expression pattern; ISO sequence orthology

A hypersensitivity reaction type I disease that is an abnormal response to a food, triggered by the body's immune system.

Genes annotated directly (20):
- Adnp (activity-dependent neuroprotective protein): ISO from ClinVar PMID:25741868
- Card11 (caspase recruitment domain family, member 11): ISO from ClinVar PMID:28492532
- Dock8 (dedicator of cytokinesis 8): ISO from ClinVar
- Dyrk1a (dual-specificity tyrosine phosphorylation regulated kinase 1a): ISO from ClinVar PMID:25741868
- Flg (filaggrin): susceptibility, ISO PMID:38564302
- Fzd6 (frizzled class receptor 6): ISO from ClinVar PMID:25741868
- Grin2b (glutamate receptor, ionotropic, NMDA2B (epsilon 2)): ISO from ClinVar PMID:25741868
- Ifnl3 (interferon lambda 3): ISO from CTD PMID:22295096
- Il13 (interleukin 13): IEP PMID:22038918
- Il5 (interleukin 5): ISO PMID:22077487
- Madcam1 (mucosal vascular addressin cell adhesion molecule 1): ISO PMID:14670821
- Ncf4 (neutrophil cytosolic factor 4): ISO from ClinVar PMID:28492532
- Nlrp3 (NLR family, pyrin domain containing 3): ISO from CTD PMID:19767079
- Osmr (oncostatin M receptor): ISO from ClinVar PMID:25741868
- Ppp2r5d (protein phosphatase 2, regulatory subunit B', delta): ISO from ClinVar
- Scn2a (sodium channel, voltage-gated, type II, alpha): ISO from ClinVar PMID:16199547
- Slc11a1 (solute carrier family 11 (proton-coupled divalent metal ion transporters), member 1): ISO from CTD PMID:16597321
- Spink5 (serine peptidase inhibitor, Kazal type 5): ISO from ClinVar PMID:25741868
- Stat3 (signal transducer and activator of transcription 3): ISO from ClinVar
- Stxbp1 (syntaxin binding protein 1): ISO from ClinVar PMID:20887364

Further genes annotated to more specific terms (4):
Ahr Ezh1 Vps13b Psmc5

Identifier: DOID:3044
Synonyms: food allergies; food hypersensitivity
Parent terms: is a gastrointestinal allergy; is a Immediate Hypersensitivity
Child terms with annotated genes: fruit allergy (2); milk allergy (5); egg allergy (1)
